# SRF (serum response factor)

Organism: Homo sapiens
Source: ChEA3 tissue library, colon
Content: genes co-expressed with the factor in samples of this tissue

Co-expressed genes (300):
TPM2, MYL9, TAGLN, TGFB1I1, TEAD3, PDLIM7, MTSS2, RBPMS2, BMERB1, CBX7, PIP5K1C, LIMS2, COL6A2, MRGPRF, ZBTB47, DMPK, ZCCHC24, TLN1, CRTAP, COL6A1, SKI, MLLT1, HSPB8, POPDC2, SYDE1,
PLPP7, ZNF853, KCNH2, FGFR1, EHBP1L1, PHF1, MASP1, ACTG2, EFEMP2, SEMA4C, EMILIN1, PHC2, ANXA6, ACTA2, SLC39A13, ZYX, RUSC2, ADARB1, DVL3, SPEG, RBPMS, SHISAL1, PLEKHM2, ZFP36L1, INPPL1,
PRIMA1, PLEKHO1, NPTX1, MOB2, FLOT1, FERMT2, MAFK, CACNA1H, RHOB, ZBTB4, DTX3, CAVIN1, LDB1, FLNA, ADGRA2, KANK2, FLNC, IRAG1, CSRP1, PRNP, CDIPT, SDC3, MAF1, LTBP3, RBMS1,
ATP1A2, PDLIM4, HDAC7, ITGA7, CNN1, TSPYL5, TMEM240, ATP2B4, FBXO10, ILK, SMTN, ADD1, SLC12A4, TMOD1, PALLD, DPYSL3, FAM89B, MSRB3, ARHGEF17, NGB, SSC5D, TMEM109, AOC3, ZNF512B, CASQ2,
PHF2, MAP4, PGM5, CIC, NACC2, SLC25A28, BCL2L2, CPXM2, FOXF2, RTL8C, MXRA7, PLXNB3, BOK, PRKACA, POFUT2, RHOQ, MYH11, PBX2, SEPTIN9, RING1, IGFBP7, SIN3B, DUSP3, FSTL3, CHRM2,
ABL1, MTCL1, JAZF1, EID1, SLC8A2, APBB1, VEGFB, KCTD15, JCAD, RAB11FIP3, FLYWCH1, LGALS1, FNBP1, RELA, TIMP2, ZFAND3, COPZ2, FAM20C, DENND5A, JAM3, KLHDC8B, AEBP1, TUBB6, GNAO1, TNS1,
FSTL1, PBXIP1, FIBIN, TMEM259, PXDC1, DSTN, CRTC3, COL6A3, ATN1, WIZ, CAV1, MARVELD1, SF1, IGFBP4, DMWD, TMEM35A, MAB21L2, KLHL29, ACTR1A, NIBAN1, FZR1, TCEAL2, GYG1, RAI1, FNDC1,
CTIF, AKT1, SGSM2, DAPK3, GNA12, ADCY5, SCYL1, DLG4, NCS1, REXO1, ATF4, HSPA2, OLFML2A, PHLDA3, GABBR1, GLIS2, EML3, LSM10, NXPH3, EXOC7, SSBP4, WNT9A, KCTD10, MAP3K6, SART1,
BOC, VKORC1, ITGA1, SETD1B, MXD4, ZNF358, AHDC1, HAND2, LZTS2, ABCC1, COL5A1, DNAJB5, CD99L2, ANGPTL2, PEA15, KLF11, TESK1, STRN4, ZDHHC8, ACAP3, MTCH1, SH3RF3, ROR2, TACR2, PDZRN3,
MGP, FHL1, MAPKAP1, PIM3, KIRREL1, LRIG1, LZTR1, TRBV26OR9-2, AMOTL1, GPRASP1, MAP3K3, BAG6, FBRS, ERF, TNC, ADAM33, PDZRN4, FLII, PRRC2A, CSNK1E, NCOR2, PRR14, PKD1P6, EVA1B, PHC1,
CSNK1G2, MXRA8, PPP6R1, MRAS, RAB31, UPF1, PRR12, SVIL, NEXN, CSGALNACT2, COL18A1, WNT5B, MYOCD, NFKB2, FYCO1, DES, ITPKB, MAP2K7, TSPAN4, SAMD4A, TNS2, OGFR, ADAM19, PACS1, IGFBP5,
ACVR1, LRRC3, MICALL1, STOM, SORBS1, MAPKAPK2, TRIM8, DNAAF9, RAB35, C11orf68, GUCY1B1, MORN5, NFATC4, KMT2B, CUEDC1, GRAMD1A, SETD1A, CCN1, AIDA, CCDC69, EVI5L, CD2BP2, RBM38, KLHL22, CD81
